Undifferentiated (Embryonal) Sarcoma
Homo sapiens, Enrichr library DisGeNET

Set type: genes associated with a disease
Resource: https://www.disgenet.org

Genes (19):
PTCH1, ABCB1, CCNB3, TBC1D9, EWSR1, CD99, CSF3, TP53, CREBRF, SOX9, POU5F1, MDM2, DLK1, MYOCD, GAEC1, DUX4, CIC, ZBTB7A, BCOR
